Compound: PD194673
Species: Homo sapiens
Database: Probes & Drugs

Targets (6):
- HTT (huntingtin): biochemical pActivity 4.9
- DNAB: biochemical pActivity 4.57
- TGR: biochemical pActivity 4.45
- REP: inhibitor; covalent
- ALDH1A1 (aldehyde dehydrogenase 1 family member A1): biochemical pActivity 6.5
- RAD51 (RAD51 recombinase): biochemical pActivity 4.7
